DVL3 (Homo sapiens): relations recorded in MSigDB transcription factor motif sets

DVL3 has its expression controlled by HAND1; MYOD1; REPIN1; SRF; TCF12; TEAD1; TFAP4.